# PHF8 K562 hg19

Organism: Homo sapiens
Source: Enrichr library ENCODE TF ChIP-seq 2015
Set type: target genes near binding peaks of a transcription factor in ChIP experiments
Resource: http://genome.ucsc.edu/ENCODE/downloads.html

Genes (2000):
A1BG, AAR2, AARSD1, ABCA8, ABCB7, ABCG2, ABHD11, ABHD14B, ACAD10, ACAD9, ACBD3, ACBD4, ACLY, ACP6, ACSL1, ACTR10, ACY3, ADAM9, ADAMTS14, ADCK5, ADD1, ADGRB2, ADIPOR2, ADNP, ADPGK,
ADPRM, ADRM1, AGBL2, AGFG2, AGL, AGO1, AGO3, AGPS, AIFM1, AIG1, AK9, AKAP5, AKAP9, ALDH1B1, ALDH4A1, ALG14, ALG2, ALKBH5, ALKBH6, ALPK1, AMACR, AMIGO1, AMMECR1L, AMZ2, AMZ2P1,
ANAPC1, ANAPC10, ANAPC13, ANAPC7, ANKRD16, ANKRD18DP, ANKRD31, ANKRD34A, ANKRD54, ANKS1B, ANO10, ANO9, AOPEP, AP1AR, AP1M1, AP3B1, AP3M1, AP4M1, AP5S1, APBB1, APBB3, APOBEC3C, APOBEC3D, APOBR, APOC1,
AQP10, AQP4, ARAP3, AREL1, ARF1, ARF4, ARFGEF2, ARFIP1, ARFIP2, ARHGAP27, ARHGAP45, ARHGDIG, ARHGEF16, ARHGEF18, ARL1, ARL16, ARL2, ARL2-SNX15, ARL3, ARL4D, ARMC2, ARMC3, ARMC6, ARPC1A, ARRB2,
ARSA, ASAP1, ASAP3, ASB6, ASCC2, ASCC3, ATAD5, ATG101, ATG12, ATG14, ATG16L2, ATG2A, ATP10D, ATP1B2, ATP1B3, ATP2A3, ATP5F1E, ATP5MC1, ATP5MK, ATP6AP2, ATP6V0CP3, ATP6V1E1, ATP7A, ATP8A2, ATP9B,
ATPSCKMT, ATRIP, ATRN, AUNIP, AURKA, AVL9, AZIN2, B2M, B3GNT2, B3GNT3, B9D2, BAIAP2, BAIAP2L1, BANP, BARD1, BAX, BBIP1, BBS10, BCAT1, BCCIP, BCDIN3D, BCKDHB, BCLAF1, BCO2, BCRP2,
BEST1, BICD2, BICDL1, BIK, BIN3, BIRC3, BLCAP, BLM, BLVRA, BMF, BOLA3-DT, BORCS8, BORCS8-MEF2B, BPHL, BRAP, BRF2, BRI3, BROX, BRSK1, BRWD1, BUB1B, BUD13, BZW1, C11orf24, C12orf60,
C15orf40, C18ORF21, C18orf32, C19orf12, C19orf25, C1GALT1, C1GALT1C1, C1orf54, C2orf68, C3orf38, C4orf46, C5orf34, C5orf63, C6orf120, C8orf82, CA8, CABLES2, CACNG7, CACTIN, CALB1, CALCOCO1, CALHM2, CAMK1, CAMK1D, CAMK2G,
CAMKK1, CAMKMT, CANT1, CAPZA1, CAPZB, CARMIL2, CASC3, CASKIN1, CASP3, CASTOR3P, CAT, CBLL1, CBY1, CCDC163, CCDC169, CCDC169-SOHLH2, CCDC191, CCDC24, CCDC32, CCDC63, CCDC71, CCDC87, CCDC9, CCDC97, CCNF,
CCNI, CCNYL1, CCT3, CCT6B, CD274, CD37, CD3D, CD40, CD46, CD47, CD69, CD9, CD93, CDC23, CDC25C, CDC42SE1, CDIN1, CDK11A, CDK11B, CDK13, CDK5RAP1, CDK5RAP2, CDK5RAP3, CDKL3, CDKN2AIP,
CDS1, CEBPA, CENPH, CENPO, CEP135, CEP20, CEP290, CEP41, CEP44, CEP55, CEP57, CEP57L1, CEP70, CEP83, CERS5, CETN3, CFAP20, CFAP263, CFAP298, CFAP68, CFAP69, CFD, CHCHD1, CHCHD10, CHEK2,
CHERP, CHFR, CHID1, CHKA, CHMP2B, CHTF18, CIB2, CIPC, CIT, CKAP4, CKS1B, CLCN7, CLEC2B, CLHC1, CLIP1, CLUH, CLYBL, CMC1, CMPK2, CNBP, CNOT10, CNOT11, CNP, CNPY4, COA1,
COA3, COA4, COA6, COA7, COL4A5, COL8A2, COMMD10, COMMD3, COMMD3-BMI1, COMMD4, COMMD6, COPB1, COPS2, COPS7B, COPZ1, COQ10B, CORO1A, CORO2A, COX11, COX6A1, CPAP, CPNE2, CPSF4, CPSF7, CR2,
CREBL2, CREG1, CRK, CROT, CRTC1, CRYBB1, CRYL1, CS, CSAG1, CSGALNACT2, CSTB, CSTF2T, CTDNEP1, CTHRC1, CTNNA1, CTNND1, CTNS, CTR9, CTTNBP2NL, CUX1, CWC15, CWC22, CWC25, CWF19L1, CXADR,
CXCL1, CXCL2, CXCL3, CXXC1P1, CYB561D1, CYB5B, CYP2U1, CYTH4, DAPP1, DCAF1, DCAF16, DCAF6, DCAKD, DCBLD2, DCLK2, DCLRE1C, DCTD, DCTN3, DCTN5, DDO, DDOST, DDX10, DDX11L2, DDX12P, DDX19A,
DDX31, DDX41, DDX50, DDX51, DDX53, DDX55, DEDD, DEF8, DENND1C, DEPDC7, DEPP1, DGKE, DGKQ, DHDDS, DHDH, DHODH, DHPS, DHRS1, DHRS3, DHRS4, DHX35, DHX36, DHX57, DHX58, DIPK1A,
DIRC3, DISP1, DISP3, DIXDC1, DLG1, DLG5, DLX2, DNAAF9, DNAH7, DNAJC13, DNAJC17, DNAJC22, DNAL1, DNM3, DOCK4, DOCK6, DOCK8, DOLK, DOT1L, DPCD, DPF1, DPH5, DPY19L4, DROSHA, DSCC1,
DSCR4, DSN1, DTL, DTWD2, DUS4L, DUSP21, DYNLL2, DYRK3, E2F5, E2F6, E2F7, EBLN3P, EBP, ECHDC1, ECHS1, ECI1, EDC3, EDEM1, EDEM3, EEF1AKMT2, EEF1B2, EEF1G, EEFSEC, EEIG1, EFNA2,
EIF1, EIF1B, EIF2B1, EIF2B3, EIF2B5, EIF3D, EIF3H, EIF3J, EIF4E2, ELAC2, ELAVL1, ELK1, ELL3, ELOC, ELOF1, ELP4, EMC3, EMC7, EMC8, EMC9, EME1, EMILIN2, ENTPD3, ENTPD3-AS1, ENTPD4,
ENTR1, EOGT, EPG5, EPHX1, EPHX2, EPOP, EPS15L1, ERAL1, ERBB2, ERBIN, ERCC1, ERCC2, ERCC4, ERCC6, ERICH1, ERICH6, ERLIN1, ERMAP, ERP29, ERP44, ERRFI1, ESD, ESPL1, ESRRA, EWSR1,
EXD3, EXO5, EXOC3, EXOSC1, EXOSC7, EXOSC9, EXTL3, F2RL3, F3, FADS6, FAF1, FAHD2A, FAM135A, FAM199X, FAM218A, FAM32A, FAM3A, FAM53A, FAM66B, FAM76A, FAM86C1P, FAM90A1, FAN1, FANCD2, FARSA,
FBL, FBXO2, FBXO32, FBXW9, FCF1, FCHSD1, FCRLA, FGF14-IT1, FGFR4, FIG4, FIGNL1, FLJ33065, FLVCR1, FMNL2, FMR1NB, FN3KRP, FNIP1, FNIP2, FOXD3, FOXJ2, FOXP4, FOXRED1, FPGT, FPGT-TNNI3K, FRA10AC1,
FRMD6-AS1, FSIP1, FTSJ1, FUZ, FYRD1, FZD3, GAA, GAB1, GABPB1-IT1, GANC, GAS2L1, GAS2L3, GATAD2A, GATC, GATD1, GBF1, GCAT, GCC2, GCHFR, GCNT2, GDA, GDAP2, GEM, GEMIN2, GFM2,
GFOD2, GFUS, GGCX, GGH, GID8, GINM1, GINS2, GLCE, GLE1, GLIPR2, GLMN, GLYCTK, GM2A, GMPPB, GNAI3, GNB1, GNL3, GNS, GOLGA8B, GOLT1B, GON4L, GON7, GOSR1, GOT1, GP6,
GPALPP1, GPAM, GPATCH4, GPBP1, GPR157, GPR176, GPS2, GRAMD1A, GRHL1, GRIN3B, GRIPAP1, GRK3, GRPR, GSEC, GSTM2, GSTM4, GSTT1, GTF2E1, GTF3C1, GTF3C5, GTSE1, GTSF1, GUF1, GXYLT1, GXYLT2,
GYS1, H2AZ2, H2BC12, H2BC18, H3-3A, H3C13, H3P6, H4C3, HACL1, HAPSTR1, HARS1, HAUS2, HAUS6, HAUS7, HBA1, HBBP1, HBS1L, HCCS, HCG11, HDAC1, HDAC11, HDGFL3, HDHD2, HDLBP, HEATR1,
HEATR5B, HEATR6, HEBP1, HEBP2, HELLS, HELQ, HERC1, HERC3, HEXA-AS1, HGS, HIGD2A, HILPDA, HINFP, HINT2, HMGN2, HMMR, HNRNPA1L2, HNRNPC, HNRNPDL, HNRNPH2, HNRNPH3, HNRNPR, HPS4, HRH1, HS1BP3,
HS2ST1, HSD52, HSF1, HSP90B1, HSPBP1, HSPE1, HSPE1-MOB4, HSPH1, HTR7, HTT-AS, HYDIN, ICOSLG, IDH3B, IDI1, IFIT5, IFRD1, IFT122, IFT172, IGFBP4, IGSF1, IGSF3, IKBKB, IKZF5, IL10RA, IL11RA,
IL17RA, IL1B, IL2RG, IL4I1, IL4R, IL6, ILK, ING2, ING4, INKA2, INO80B, INO80B-WBP1, INTS12, INTS14, INTS15, INTS3, INTS7, IP6K1, IPO13, IPPK, IQCB1, IQUB, ITGA9, ITGB1, ITGB7,
ITPK1, JAK2, JMJD4, JPX, JRKL, JUNB, KANK2, KAT2A, KAT7, KAT8, KATNB1, KAZN, KBTBD8, KCNE3, KCNH4, KCNH5, KCNN1, KCNN3, KCNN4, KCNS3, KCTD10, KCTD20, KCTD21, KCTD5, KCTD6,
KIAA0319, KIAA0513, KIAA0825, KIAA1586, KIF13B, KIF14, KIF16B, KIF18A, KIF18B, KIF1C, KIF20B, KIF22, KIF27, KIF3B, KIF5A, KISS1R, KLC4, KLF3-AS1, KLHL13, KLHL2, KLHL26, KLHL32, KMT5C, KPNA4, KPNB1,
KPTN, KRABD4, KREMEN1, L2HGDH, LAMTOR4, LAPTM5, LASP1, LATS2, LEPROTL1, LETMD1, LGALS3BP, LIAS, LIMD2, LIN7C, LINC00221, LINC00265, LINC01547, LIX1L, LLGL2, LMNTD2, LMOD1, LNPEP, LOC100127983, LOC100128098, LOC100128822,
LOC100129148, LOC100129961, LOC100130093, LOC100130581, LOC100131347, LOC100132707, LOC100144597, LOC100190939, LOC100268168, LOC100272217, LOC100286922, LOC100287482, LOC100288428, LOC100289341, LOC100289495, LOC100292680, LOC100302640, LOC100505549, LOC100505681, LOC100505702, LOC100505715, LOC100505738, LOC100505826, LOC100506178, LOC100506207,
LOC100506305, LOC100506804, LOC100506874, LOC100506963, LOC100507173, LOC100507246, LOC100507250, LOC100507299, LOC100507424, LOC100507462, LOC100507470, LOC100507501, LOC100507584, LOC100507589, LOC100616668, LOC100630918, LOC144486, LOC145216, LOC152217, LOC152225, LOC154761, LOC170425, LOC253039, LOC254128, LOC257358,
LOC257396, LOC283335, LOC283856, LOC284023, LOC285419, LOC285441, LOC285577, LOC285965, LOC387723, LOC387895, LOC388553, LOC388849, LOC389705, LOC391322, LOC400604, LOC400657, LOC401431, LOC439990, LOC441601, LOC642852, LOC645166, LOC645431, LOC645513, LOC646762, LOC646851,
LOC650368, LOC727710, LOC728024, LOC728190, LOC728323, LOC728739, LOC728819, LOC730102, LOC730668, LOC731223, LOC91948, LOXL4, LPCAT3, LPCAT4, LPIN3, LRBA, LRIF1, LRP2, LRPPRC, LRRC25, LRRC32, LRRC40, LRRC57, LRRC58, LRRC71,
LRRC75B, LRRC8B, LRRC8E, LRRFIP2, LRRIQ3, LSM1, LSM3, LSM7, LSR, LSS, LTO1, LUC7L3, LYRM7, LYSET, LYSMD3, LYSMD4, LYST, M6PR, MACC1, MAFB, MAGEA12, MAGT1, MAK16, MANEA, MANEAL,
MANSC1, MAP2K2, MAP2K6, MAP2K7, MAP3K14, MAP3K3, MAP3K8, MAP4K2, MAPKBP1, MAPT, MAST1, MBD5, MBOAT1, MBTPS1, MCM3, MCMBP, MCOLN1, MCPH1, MCRS1, MCTS2, MDH2, MDN1, MEAF6, MECR, MED18,
MED22, MED23, MED24, MED26, MED31, MED6, MED8, MEF2A, MEIS3, MELK, METTL14, METTL17, METTL18, METTL25, MEX3D, MFSD12, MGAT5B, MICU3, MID1IP1, MIF4GD, MIGA2, MIMS1, MIOS, MIR106B, MIR1289-2,
MIR144, MIR145, MIR1538, MIR1915, MIR21, MIR3184, MIR320A, MIR3615, MIR3960, MIR423, MIR4297, MIR4523, MIR4664, MIR574, MIR622, MIR658, MIR874, MIS18A, MKI67, MLEC, MLLT1, MLLT11, MMAB, MMP3, MMS19,
MOAP1, MOCS2, MOCS3, MON1B, MPHOSPH6, MPLKIP, MPRIP, MPV17L2, MRE11, MRI1, MRM1, MRM3, MRNIP, MRPL12, MRPL15, MRPL20, MRPL24, MRPL27, MRPL33, MRPL41, MRPL45P2, MRPL55, MRPL9, MRPS10, MRPS11,
MRPS12, MRPS14, MRPS27, MRPS31, MSL1, MSMO1, MT1X, MTA1, MTCH1, MTERF4, MTFR1L, MTG2, MTIF2, MTO1, MTOR, MTRF1L, MTRFR, MTRR, MUC4, MUM1, MVB12A, MXD3, MYBBP1A, MYL12B, MYLK3,
MYNN, MYO1F, MYO5A, MYO5B, MYO6, MZT2A, MZT2B, NAA25, NADSYN1, NAPRT, NARS1, NARS2, NAT8B, NAT9, NATD1, NAXE, NBEAL1, NBPF3, NBR2, NCAPD3, NCBP1, NCBP2, NCK1, NCLN, NCS1,
NCSTN, NDRG1, NDUFA10, NDUFA13, NDUFA3, NDUFA9, NDUFAB1, NDUFAF1, NDUFAF4, NDUFB3, NDUFB5, NDUFB6, NDUFS5, NECAP1, NEDD4, NEK4, NEMF, NEXN, NFE2L1, NFKBIB, NFRKB, NFS1, NFYA, NGRN, NHERF1,
NIFK, NIPA2, NIPAL1, NIPSNAP3B, NIT1, NKD1, NKIRAS1, NMT2, NOCT, NOL10, NOL11, NOL3, NOL8, NOL9, NOP53, NOP9, NPR3, NQO2, NR1D1, NR1H2, NR2F6, NRF1, NRIP1, NSD2, NSMCE2,
NSUN6, NT5DC2, NTHL1, NTMT1, NTPCR, NUCB2, NUDCD1, NUDT16L1, NUDT16L2P, NUDT22, NUDT9, NUF2, NUMBL, NUP107, NUP155, NUP188, NUP93, NUPR1, NUTF2, NVL, OAF, OCA2, OFD1, OGA, OGFOD1,
OGG1, OLFML2B, OPN4, ORMDL1, ORMDL3, OSBPL11, OSMR, OSTM1, OTULIN, OXLD1, P2RX1, P4HA2, P4HB, PACRGL, PAFAH2, PAGR1, PAK1, PALB2, PALD1, PALM, PALS1, PAN3, PANK3, PANX1, PAQR3,
PARD3B, PARP16, PARP3, PAX6-AS1, PAXX, PCBD2, PCDH1, PCGF3, PCMTD1, PCMTD2, PCNP, PCNT, PCSK4, PCYT1A, PDAP1, PDGFRB, PDHA1, PDHB, PDK3, PDK4, PDP1, PDSS2, PECR, PELI2, PERP,
PEX1, PEX11G, PEX13, PEX16, PFDN1, PFDN2, PFKFB4, PFKL, PFN2, PGAP1, PGLS, PGS1, PHETA1, PHF14, PHF2, PHF24, PHKA2, PHKB, PHKG2, PHLDA1, PIAS2, PIAS4, PIGK, PIGX, PIK3CD-AS1,
PIK3R2, PKP2, PLA2G12A, PLBD1, PLBD2, PLCG1, PLCXD2, PLD3, PLEKHG2, PLEKHM3, PLK3, PLLP, PLOD1, PLOD3, PLPP1, PLS1, PLXND1, PMM2, PMS2, PMS2P4, PMS2P5, PMVK, PNMA8A, PNPLA7, POFUT1,
POGLUT1, POLB, POLD1, POLDIP3, POLE, POLE4, POLG2, POLH, POLR1C, POLR2J, POLR3C, POLR3F, POLR3K, POMP, POP1, POP4, POP5, POPDC3, POR, POU3F2, POU4F1, PPFIA1, PPFIBP1, PPIL3, PPM1M,
PPME1, PPP1R3C, PPP1R3D, PPP1R3E, PPP2R5D, PPP4R2, PPP4R3A, PPP4R3B, PPP6R2, PQBP1, PRDM1, PRDX6, PRELID2, PREPL, PRH1-PRR4, PRKACB, PRKCA, PRMT7, PRMT9, PRPF31, PRPF8, PRPSAP2, PRR13, PRSS1, PRTFDC1,
PRXL2B, PRXL2C, PSAT1, PSIP1, PSMA3, PSMA7, PSMC3IP, PSMC6, PSMD2, PSMD3, PSMG3, PSPH, PTAR1, PTCD1, PTDSS1, PTGER1, PTGER4, PTGES3, PTK2, PTMA, PTPDC1, PTPN18, PTRH1, PTRHD1, PUF60,
PURB, PYGB, QARS, QKI, QPCTL, QRSL1, QSER1, QSOX1, QTGAL, R3HDM4, RAB1A, RAB22A, RAB24, RAB27B, RAB2B, RAB3D, RABGEF1, RABGGTB, RABL2B, RAD21-AS1, RAD51AP2, RAD54L, RAD9A, RALBP1, RALGAPB,
RALY, RAMAC, RANBP6, RANGAP1, RASA4, RBBP5, RBBP9, RBIS, RBL1, RBM18, RBM27, RBMX2, RBX1, RCAN1, RCBTB1, RCE1, RCN2, RDM1, RECQL, RECQL4, RECQL5, RELCH, RER1, RETREG3, RETSAT,
REV1, REXO4, RFK, RFNG, RHBDD1, RHBDF2, RHNO1, RHOBTB1, RHOT1, RHOV, RICTOR, RILPL1, RINL, RIOK2, RIPK2, RMC1, RMI2, RMND5B, RNASEH1-DT, RNASET2, RNF121, RNF20, RNF214, RNF215, RNF224,
RNF25, RNF34, RNFT1, RNMT, RNU11, ROCK1P1, ROCK2, ROMO1, RPA1, RPAP1, RPAP3, RPGR, RPIA, RPL23A, RPL26L1, RPL27, RPL30, RPL32P3, RPL35, RPL37A, RPLP0, RPLP1, RPP40, RPRD1A, RPS16,
RPS28, RPS6, RPS6KA5, RPS6KB1, RPS6KC1, RPUSD4, RRAGA, RRAGC, RRN3, RRP7A, RRP8, RSL1D1, RSU1, RTF1, RTF2, RTKN2, RTN2, RTRAF, RUNDC1, RUVBL1, RWDD4, RYK, RYR1, S100A13, S100A6,
SAFB, SAMTOR, SAP18, SAP30, SAP30L, SAR1A, SARNP, SART1, SASS6, SAYSD1, SCAMP2, SCARB2, SCMH1, SCO1, SCPEP1, SCRIB, SCYL3, SDHAP3, SDHC, SDR42E1, SEC22A, SEC24B, SEC24C, SEC61A2, SELENOK,
SELENOM, SELENOW, SEMA3A, SEMA3G, SENP2, SEPTIN7P2, SERAC1, SERHL2, SERPINE1, SERTAD2, SESN3, SETD2, SETD3, SFXN2, SFXN4, SGMS1, SGO1, SGO2, SH3BGR, SIGLEC6, SIGMAR1, SIRAL1, SIRT5, SIVA1, SIX5,
SKIC8, SKP2, SLAIN1, SLC10A7, SLC13A4, SLC18B1, SLC22A11, SLC22A23, SLC24A5, SLC25A19, SLC25A4, SLC25A40, SLC25A46, SLC25A51P1, SLC26A6, SLC2A10, SLC2A4, SLC2A6, SLC35A2, SLC35A3, SLC35B3, SLC35E2B, SLC35G2, SLC38A9, SLC39A1,
SLC52A3, SLC5A6, SLC66A2, SLC68A1, SLC71A1, SLC7A6, SLC7A6OS, SLC9A6, SLC9C2, SMC3, SMC5, SMDT1, SMG1, SMG9, SMIM10L2A, SMIM13, SMNDC1, SMPD2, SMTN, SNF8, SNHG12, SNORD104, SNORD30, SNRPG, SNW1,
SNX14, SNX21, SNX29, SNX30, SOCS4, SOCS7, SOD2, SOHLH2, SORL1, SOSTDC1, SP110, SPAG17, SPAG5-AS1, SPATA24, SPATA4, SPATA7, SPC24, SPCS1, SPEF1, SPEF2, SPHK2, SPIN1, SPINK4, SPMIP8, SPNS1,
SPOCD1, SPOPL, SPPL2B, SPRTN, SPRY4, SPRYD3, SPTY2D1, SRC, SRP68, SRP9, SRRM1, SRRT, SRSF11, SRSF3, SRSF6, SS18, SSH2, ST20, ST7L, STAM, STAT1, STAT3, STAT6, STIL, STK11IP,
STK16, STK36, STK4, STRADB, STRIP2, STX11, STXBP4, SUCLG2, SUDS3, SUGP2, SUGT1, SUMO2, SUMO3, SUOX, SUPT3H, SUPT5H, SUPV3L1, SURF6, SUV39H2, SUZ12, SWT1, SYN1, SYNGR1, SYNRG, TACC3,
TAF13, TAF1D, TAF2, TAF3, TAF6L, TAF7, TAF9B, TAPBPL, TARBP2, TARDBP, TARS2, TASP1, TATDN3, TBC1D10C, TBC1D22A, TBC1D23, TBCD, TBL3, TCAIM, TCF15, TCN2, TCTA, TDG, TEAD1, TEC,
TECPR1, TECPR2, TECR, TEF, TEFM, TERF1, TESMIN, TEX261, TEX9, TFR2, TGFBR3, TGFBRAP1, THAP2, THEM6, THOC5, THOC7, THSD1P1, THYN1, TICAM1, TICRR, TIGD5, TIMM10, TIMM10B, TIMM29, TIMM44,
TIMM8B, TIMM9, TIMP1, TIPE1, TK1, TLCD3A, TLE2, TLK2, TLR5, TM2D3, TMA7, TMCO5B, TMCO6, TMED4, TMEM107, TMEM117, TMEM120B, TMEM135, TMEM141, TMEM14A, TMEM14B, TMEM167A, TMEM184B, TMEM205, TMEM208,
TMEM219, TMEM223, TMEM230, TMEM232, TMEM25, TMEM255B, TMEM267, TMEM39A, TMEM41B, TMEM43, TMEM44, TMEM52, TMEM53, TMEM54, TMEM59, TMEM63B, TMEM68, TMEM74, TMEM86A, TMEM87B, TMEM9B, TMSB4X, TNFAIP8, TNFRSF10A, TNFSF13,
TNIP2, TNPO3, TNRC6B, TOB2P1, TOLLIP, TOM1L1, TOMM22, TONSL, TOP1, TP53BP1, TP53INP1, TP53INP2, TPD52, TPI1P2, TPR, TPRG1L, TPRKB, TRAF2, TRAF3IP2-AS1, TRAIP, TRAP1, TRAPPC10, TRAPPC2B, TRAPPC2L, TRAPPC4,
TRAPPC5, TRIAP1, TRIM13, TRIM35, TRIM38, TRIM45, TRIM47, TRIO, TRIP4, TRMT10B, TRMT10C, TRMT6, TRMT61B, TRPC1, TRPM7, TRPT1, TRPV3, TRPV5, TSEN2, TSEN34, TSG101, TSHZ2, TSLIG2, TSLIG3A, TSNAX,
TSNAX-DISC1, TSPAN31, TSPAN33, TSR2, TTC13, TTC28-AS1, TTC8, TTF1, TTK, TTLL1, TTLL13, TTLL7, TUBB4A, TUBGCP6, TUFM, TUFT1, TUT4, TVP23B, TXN2, TXNDC11, TXNL4A, U2AF1L4, UBA52, UBA7, UBAC2-AS1,
UBAP2L, UBE2E2, UBE2M, UBE2T, UBE2V2, UBE2W, UBE3C, UBFD1, UBL5, UBN2, UBR1, UBR7, UBXN1, UBXN8, UCHL3, UCHL5, UCP2, UEVLD, UFM1, ULK3, UNC50, UNC5B, UPF3B, UROS, USF3,
USP15, USP25, USP31, USP32, USP42, USP45, USP46, USP49, USP51, USP53, USP8, USPL1, UTP25, UTP3, UTP6, UVRAG, VAMP4, VBP1, VCF1, VCF2, VCPKMT, VEGFB, VPS11, VPS28, VPS33A,
VPS4B, VPS50, VPS9D1, VTA1, VTI1A, WAPL, WARS2, WAS, WASHC2A, WASHC5, WBP2, WDCP, WDFY2, WDHD1, WDPCP, WDR3, WDR33, WDR37, WDR4, WDR48, WDR54, WDR55, WDR73, WDR75, WDR89,
WDSUB1, WIPF1, WIPI2, WNT11, WWC2-AS2, WWP1, XAB2, XKR8, XPC, XPO5, XPO6, XRCC4, XTBD1, YBEY, YIPF2, YIPF3, YRDC, YTHDF1, YTHDF3, YWHAB, YWHAG, ZBED4, ZBED5, ZBTB20, ZBTB35,
ZBTB4, ZBTB6, ZC2HC1A, ZC3H18, ZCCHC14, ZCCHC24, ZDBF2, ZDHHC23, ZDHHC3, ZFAND3, ZFC3H1, ZFP37, ZFP62, ZFPL1, ZFTA, ZFYVE16, ZIC2, ZIK1, ZKSCAN8, ZMPSTE24, ZMYM4, ZMYM5, ZNF112, ZNF133, ZNF134,
ZNF160, ZNF174, ZNF175, ZNF180, ZNF221, ZNF225, ZNF226, ZNF230, ZNF266, ZNF271P, ZNF276, ZNF284, ZNF292, ZNF300, ZNF304, ZNF324, ZNF326, ZNF331, ZNF333, ZNF395, ZNF426, ZNF432, ZNF436, ZNF45, ZNF451,
ZNF473CR, ZNF486, ZNF501, ZNF510, ZNF512, ZNF513, ZNF527, ZNF528, ZNF540, ZNF544, ZNF546, ZNF555, ZNF559-ZNF177, ZNF564, ZNF571, ZNF577, ZNF579, ZNF582, ZNF585B, ZNF592, ZNF598, ZNF614, ZNF620, ZNF622, ZNF672,
ZNF687, ZNF764, ZNF775, ZNF785, ZNF786, ZNF79, ZNF791, ZNF804B, ZNF805, ZNF808, ZNF815P, ZNF821, ZNF83, ZNF830, ZNF837, ZNF843, ZNG1C, ZNG1E, ZNHIT1, ZNHIT3, ZNHIT6, ZSCAN2, ZSCAN25, ZSCAN9, ZSWIM2
